Organism: Homo sapiens
Source: Harmonizome dataset Sanger Dependency Map Cancer Cell Line Proteomics
Set type: cell line
Association: gene-cell line associations by differential expression of genes across cell lines
Measurement: protein expression by mass spectrometry

Higher abundance (100):
ZNF384 GBF1 DNAJA3 CUL2 CLPX VAPA NIP7 SMPD1 GOLIM4 KNOP1 HTRA2 PHB2 ZC3HAV1 KIAA1549 CALCOCO2 PHB1 RBM34 DNM1 RHOT2 RABGAP1 MTA3 AFAP1 MSRB2 BRD8 ADAR
BNIP1 GPKOW CMC2 DCP1A TRAP1 PCYT1B NOP2 ZNF146 ACP2 TRABD RAB18 OXA1L BRIX1 ARMC8 NUP37 RBM42 HAX1 LYAR KMT2B SGPP1 EIF1AD RACGAP1 VPS16 DUSP12 CNST
HSPG2 SLTM PWP1 BAZ1B NEFL CCDC71L FXR1 TBCB MLF2 AHCTF1 SFXN1 LRRC59 HSD17B10 NR2C2 NT5DC2 RAE1 JPH1 GLE1 EBNA1BP2 STX18 CNOT10 POLR2I SMIM8 MAGED1 GPATCH4
AHNAK2 NUP107 CUL1 SNX33 RPP38 LSG1 POLDIP2 WDR62 GRPEL1 PPHLN1 ARHGAP35 CHORDC1 ZNF566 CDCA3 CSNK2A2 ZNF638 ACAT1 HNRNPAB BTBD8 CTR9 NME3 NOP16 GFER ACSS3 ALDH1B1

Lower abundance (100):
AK2, NGLY1, CCDC88A, CD9, CNNM3, BAG4, WARS2, COL7A1, DSC2, MYL6B, SIRPA, ZBTB42, HNRNPH2, SF3A2, STK39, COG1, PRPSAP2, EPS15, MCTP1, PNPO, AKAP6, ARMCX1, SZRD1, TTC9, ELP3,
CAMSAP3, SNAPC4, HNRNPUL2, PFKL, GAA, SAAL1, TBC1D10A, NEMF, CUTA, NFATC2IP, GOLT1B, MYOF, STAMBP, PCSK6, MYH11, CCDC6, PKP2, ITGB4, PET117, TAF7, PIGO, EDC3, FBN2, CREB1, DOHH,
HMGN1, TMBIM6, CPNE3, ACAA1, PLEKHF2, DOCK10, MED1, LOC105375484, POLR3F, AKR1C1, GDAP2, ATP6V1G1, ADAM1A, SLC38A10, RXRA, GPD1L, TAX1BP3, TUBGCP2, TIMM8A, AGRN, CUL3, ZBTB7A, PRKRIP1, POLR3D, FLII,
PSMG1, RABGGTB, PIP5K1C, ACADS, HMBOX1, SHMT1, CXXC1, STT3A, PPIL3, MRPS21, DNAJC16, NLRX1, ANKS6, AKR1E2, RBBP4, KLHL40, TRUB2, OXLD1, SNX12, FDXR, PRKAR2B, ATP13A1, CPSF7, ADAMTS1, C5orf22

Set: NCI-H1651
cell line derived from Non-Small Cell Lung Carcinoma Tumour (Cell Model Passports, SIDM00744)
Link: https://cellmodelpassports.sanger.ac.uk/passports/SIDM00744
